GO term: FACT complex
Species: Bos taurus
Database: Gene Ontology annotations
Description: A histone chaperone complex that facilitates nucleosome disassembly and reassembly upon DNA or RNA polymerase passage.
Identifier: GO:0035101
Synonyms: Facilitates chromatin transcription complex
Parent terms: is a transcription elongation factor complex; part of chromatin
Aspect: cellular component
Evidence codes: IBA biological aspect of ancestor; IEA electronic annotation; ISS sequence or structural similarity

Genes annotated directly (4):
- MMS22L (MMS22 like, DNA repair protein): colocalizes with, ISS
- SSRP1 (structure specific recognition protein 1): part of, IEA
- SUPT16H (SPT16 homolog, facilitates chromatin remodeling subunit): part of, IEA; IBA
- TONSL (tonsoku like, DNA repair protein): colocalizes with, IEA; ISS
